# polyadenylation-dependent RNA catabolic process

Organism: Candida parapsilosis CDC317
Source: Gene Ontology annotations
Aspect: biological process
Evidence codes: IEA electronic annotation

The chemical reactions and pathways resulting in the breakdown of an RNA molecule, initiated by the enzymatic addition of a sequence of adenylyl residues (polyadenylation) at the 3'-end of the target RNA.

Genes annotated directly (1):
- CPAR2_804830 (TRAMP complex RNA-binding subunit): acts upstream of or within, IEA

Identifier: GO:0043633
Parent terms: is a RNA catabolic process; is a modification-dependent macromolecule catabolic process
